# regulation of DNA damage response, signal transduction by p53 class mediator

Organism: Xenopus laevis
Source: Gene Ontology annotations
Aspect: biological process
Evidence codes: ISS sequence or structural similarity

Any process that modulates the frequency, rate or extent of the cascade of processes induced by the cell cycle regulator phosphoprotein p53, or an equivalent protein, in response to the detection of DNA damage.

Genes annotated directly (2):
- smyd2.L (SET and MYND domain containing 2 L homeolog): acts upstream of or within, ISS
- smyd2.S (SET and MYND domain containing 2 S homeolog): acts upstream of or within, ISS

Further genes annotated to more specific terms (1):
eef1e1.L

Identifier: GO:0043516
Synonyms: regulation of p53 induced by DNA damage response
Parent terms: is a regulation of cellular response to stress; is a regulation of signal transduction by p53 class mediator
Regulates: regulates DNA damage response, signal transduction by p53 class mediator
Child terms with annotated genes: positive regulation of DNA damage response, signal transduction by p53 class mediator (1)
